GO term: negative regulation of immune response
Species: Homo sapiens
Database: Gene Ontology annotations
Description: Any process that stops, prevents, or reduces the frequency, rate or extent of the immune response, the immunological reaction of an organism to an immunogenic stimulus.
Identifier: GO:0050777
Synonyms: down regulation of immune response; down-regulation of immune response; downregulation of immune response
Parent terms: is a negative regulation of immune system process; is a negative regulation of response to stimulus; is a regulation of immune response
Regulates: negatively regulates immune response
Child terms with annotated genes: negative regulation of adaptive immune response (65); negative regulation of type 2 immune response (11); negative regulation of immune response to tumor cell (11); negative regulation of inflammatory response to antigenic stimulus (31); negative regulation of humoral immune response (17); negative regulation of mast cell activation involved in immune response (4); negative regulation of eosinophil degranulation (1); negative regulation of neutrophil degranulation (1); negative regulation of memory T cell differentiation (1); negative regulation of T-helper cell differentiation (17); negative regulation of innate immune response (93); negative regulation of plasma cell differentiation (1); negative regulation of T cell activation via T cell receptor contact with antigen bound to MHC molecule on antigen presenting cell (3)
Aspect: biological process
Evidence codes: IC inferred by curator; IDA direct assay; IEA electronic annotation; IMP mutant phenotype; ISS sequence or structural similarity; NAS non-traceable author statement; TAS traceable author statement

Genes annotated directly (14):
- AMBP (alpha-1-microglobulin/bikunin precursor): involved in, NAS PMID:10097787
- C9orf72 (C9orf72-SMCR8 complex subunit): involved in, NAS PMID:29950492
- CLEC12A (C-type lectin domain family 12 member A): involved in, IDA PMID:14739280
- COL3A1 (collagen type III alpha 1 chain): involved in, IMP PMID:16754721
- FCGR2B (Fc gamma receptor IIb): involved in, TAS PMID:26683154
- FOXP3 (forkhead box P3): involved in, IDA PMID:15652505
- HLA-G (major histocompatibility complex, class I, G): involved in, IC PMID:22802125
- LYN (LYN proto-oncogene, Src family tyrosine kinase): involved in, TAS PMID:15489917
- MC5R (melanocortin 5 receptor): involved in, ISS; IEA
- PDCD1 (programmed cell death 1): involved in, IEA; ISS
- POMC (proopiomelanocortin): involved in, IDA PMID:35926007; ISS
- SMCR8 (SMCR8-C9orf72 complex subunit): involved in, NAS PMID:29950492
- SPINK5 (serine peptidase inhibitor Kazal type 5): involved in, TAS PMID:12915442
- WDR41 (WD repeat domain 41): involved in, NAS PMID:29950492

Complexes and other annotated entities (1):
- C9orf72-SMCR8 complex: involved in, NAS PMID:29950492

Further genes annotated to more specific terms (186):
MIR4691, IL6ST, PPARG, LAG3, YTHDF3, SERPINB4, PSMB4, LYAR, FGR, IL33R, KLRD1, TYRO3, SOCS5, SYK, CNOT7, CD160, HFE, NLRP4, TBX21, DTX4, ZC3H12A, CD80, TNFAIP3, PARP14, CD300A,
MICA, CACTIN, SELENOS, CLU, IL2, OAS3, NPY, FYN, MIR105-1, USP18, A2M, LGALS1, MKRN2, CD274, TNFSF18, EBI3, CEACAM1, HLA-DRB1, HLA-F, USP5, NR1H2, TGFB1, TTLL12, TRIM21, IFI16,
PTPN2, HLA-A, FOXJ1, HCK, PARP3, PLCG1, VSIG4, PRKAR2B, PTPRC, RC3H1, CD69, MIR181B1, PVR, DNAJA3, PRKAR1B, NR1H3, CEP63, NLRC3, NLRC5, XCL1, ARRB2, ARG2, GRB2, PIM1, CR2,
LGALS9, IL12A, DDX39A, INPP5D, FURIN, KIR2DL4, CR1, CD55, FER, EIF4E2, PRKAR1A, NECTIN4, SPI1, HLA-E, GNAS, MAPK14, CD46, YES1, CLEC12B, SRC, SAMSN1, ENPP3, PTPN6, C4BPB, IL33,
STAT5A, NCKAP1L, SERPINB9, TREM2, IFNL1, UFL1, BTLA, SLAMF8, RHBDF2, OTOP1, DRD2, USP15, MIR19A, TNFRSF14, ATG5, IL27RA, TNFSF4, SFN, KLRC1, TIGIT, TRAFD1, ANXA1, MAPK3, CCR2, RC3H2,
NPY5R, C4BPA, NMI, YWHAZ, PRKAR2A, SERPING1, ASCL2, GIGYF2, MIR21, YTHDF2, IL12RB2, IL18, PARP1, IRAK3, ZDHHC18, SLAMF1, IFNA2, IL4I1, NLRP6, LOXL3, DHX58, INS, ATG12, GRN, TREX1,
CRK, STAT2, ARG1, CR1L, MIR19B1, PLK2, USP38, MUL1, HAVCR2, AHR, ALOX15, METTL3, CD59, JAK3, HLA-B, SMAD7, SAMHD1, LGALS3, LILRB4, DCST1, IL18BP, MIR302E, PSMA1, ACOD1, FAM3A,
SMIM30, MASP1, BANF1, LILRB1, OAS1, MMP12, NECTIN2, SUSD4, RPS19, IFNB1, ISG15
